PC(22:2(13Z,16Z)/22:5(4Z,7Z,10Z,13Z,16Z))
Homo sapiens, Harmonizome dataset HMDB Metabolites of Enzymes

Link: http://www.hmdb.ca/metabolites/HMDB08614
Set type: metabolite
Association: protein-metabolite associations by manual literature curation
Measurement: association by literature curation

Genes (77):
- PLA2G4E (phospholipase A2 group IVE)
- PITPNM3 (PITPNM family member 3)
- PCYT1A (phosphate cytidylyltransferase 1A, choline)
- LYPLA1 (lysophospholipase 1)
- ARFGAP1 (ARF GTPase activating protein 1)
- PLD4 (phospholipase D family member 4)
- SCGB1A1 (secretoglobin family 1A member 1)
- LRAT (lecithin retinol acyltransferase)
- PLA2G10 (phospholipase A2 group X)
- PLA2G3 (phospholipase A2 group III)
- PLD3 (phospholipase D family member 3)
- PLD6 (phospholipase D family member 6)
- ATP10B (ATPase phospholipid transporting 10B (putative))
- ATP11B (ATPase phospholipid transporting 11B (putative))
- ATP8B1 (ATPase phospholipid transporting 8B1)
- CHKA (choline kinase alpha)
- PTDSS1 (phosphatidylserine synthase 1)
- PLTP (phospholipid transfer protein)
- PITPNB (phosphatidylinositol transfer protein beta)
- APOA5 (apolipoprotein A5)
- ATP8B4 (ATPase phospholipid transporting 8B4 (putative))
- ATP8B2 (ATPase phospholipid transporting 8B2)
- BDH1 (3-hydroxybutyrate dehydrogenase 1)
- PLA2G4A (phospholipase A2 group IVA)
- SGMS1 (sphingomyelin synthase 1)
- PLA2G12B (phospholipase A2 group XIIB)
- SGMS2 (sphingomyelin synthase 2)
- PLSCR3 (phospholipid scramblase 3)
- ATP11C (ATPase phospholipid transporting 11C (ATP11C blood group))
- PLSCR2 (phospholipid scramblase 2)
- PCYT1B (phosphate cytidylyltransferase 1B, choline)
- PLA2G2E (phospholipase A2 group IIE)
- PLA2G4F (phospholipase A2 group IVF)
- LPCAT1 (lysophosphatidylcholine acyltransferase 1)
- PITPNA (phosphatidylinositol transfer protein alpha)
- ABCB4 (ATP binding cassette subfamily B member 4)
- PNPLA6 (patatin like domain 6, lysophospholipase)
- PLD2 (phospholipase D2)
- PLCD3 (phospholipase C delta 3)
- PLA2G2D (phospholipase A2 group IID)
- PLA2G4D (phospholipase A2 group IVD)
- PLA2G12A (phospholipase A2 group XIIA)
- PLA2G2A (phospholipase A2 group IIA)
- ATP8A1 (ATPase phospholipid transporting 8A1)
- ATP8B3 (ATPase phospholipid transporting 8B3)
- PLA2G4B (phospholipase A2 group IVB)
- ATP10D (ATPase phospholipid transporting 10D (putative))
- ATP8A2 (ATPase phospholipid transporting 8A2)
- ATP11A (ATPase phospholipid transporting 11A)
- ATP9A (ATPase phospholipid transporting 9A)
- LPCAT3 (lysophosphatidylcholine acyltransferase 3)
- PLSCR4 (phospholipid scramblase 4)
- PEMT (phosphatidylethanolamine N-methyltransferase)
- LYPLA2 (lysophospholipase 2)
- CLC (Charcot-Leyden crystal galectin)
- PLSCR1 (phospholipid scramblase 1)
- LCAT (lecithin-cholesterol acyltransferase)
- PCTP (phosphatidylcholine transfer protein)
- PLA2G1B (phospholipase A2 group IB)
- CEPT1 (choline/ethanolamine phosphotransferase 1)
- CHPT1 (choline phosphotransferase 1)
- PLD1 (phospholipase D1)
- PLSCR5 (phospholipid scramblase family member 5)
- PLA2G4C (phospholipase A2 group IVC)
- PLB1 (phospholipase B1)
- PITPNM1 (phosphatidylinositol transfer protein membrane associated 1)
- PLA2G6 (phospholipase A2 group VI)
- PLA2G15 (phospholipase A2 group XV)
- PEBP4 (phosphatidylethanolamine binding protein 4)
- ATP10A (ATPase phospholipid transporting 10A (putative))
- PITPNM2 (phosphatidylinositol transfer protein membrane associated 2)
- PLA2G5 (phospholipase A2 group V)
- PLA2G2C (phospholipase A2 group IIC)
- PLA2G2F (phospholipase A2 group IIF)
- PEBP1 (phosphatidylethanolamine binding protein 1)
- LPCAT2 (lysophosphatidylcholine acyltransferase 2)
- MOGAT2 (monoacylglycerol O-acyltransferase 2)
